Set: lon
Organism: Homo sapiens
Source: Harmonizome dataset GeneRIF Biological Term Annotations
Set type: biological term
Association: gene-biological term associations from literature-supported statements describing functions of genes
Measurement: association by literature curation

Genes (12):
- CLPP (caseinolytic mitochondrial matrix peptidase proteolytic subunit)
- LONP2 (lon peptidase 2, peroxisomal)
- SDHAF2 (succinate dehydrogenase complex assembly factor 2)
- STAR (steroidogenic acute regulatory protein)
- HIF1A (hypoxia inducible factor 1 subunit alpha)
- TFAM (transcription factor A, mitochondrial)
- SDHA (succinate dehydrogenase complex flavoprotein subunit A)
- ACO2 (aconitase 2)
- COX4I1 (cytochrome c oxidase subunit 4I1)
- AFG3L2 (AFG3 like matrix AAA peptidase subunit 2)
- LONP1 (lon peptidase 1, mitochondrial)
- ALAS1 (5'-aminolevulinate synthase 1)
